# ETV2 (ETS variant transcription factor 2)

Organism: Homo sapiens
Source: ChEA3 tissue library, innate immunity
Content: genes co-expressed with the factor in samples of this tissue

Co-expressed genes (300):
FBXW9, KYAT1, RPL7AP60, IQCF5, REXO1L2P, AC019185.3, RP11-347C12.8, ATP5MC1P5, RP11-87N24.1, KRTAP13-6P, OR2Y1, RP11-388E23.3, AC087392.1, DDI1, DUX4L33, BX072566.1, SNRPEP3, RPL23AP30, RPL31P9, RPS3AP32, BNIP3P5, RP11-609L3.2, CTB-167G5.3, COX6CP6, CTC-224D3.1,
CENPUP2, RPL30P15, RP11-109N23.5, RP11-1348G14.7, RP11-132A1.6, CKMT2, IL5, ABCC8, RPS3AP54, RP11-481E4.1, RP11-213G2.5, PHKA1P1, RBPMSLP, PSG4, RP11-767L7.1, COL6A4P1, RPL23AP18, RPL10AP1, AC009517.2, SLC25A5P7, RP11-46I8.1, VDAC2P3, RP11-553E24.1, CLEC20A, ALLC,
RP11-77G22.2, HINT1P1, RP11-700F16.2, ABC14-864958H18.2, AC004985.12, RPL21P66, PARS2, RP11-178C3.6, ERICH6B, IFIT6P, MTND2P23, PTGDR2, AC073476.1, RPL7P34, LHCGR, CCNB3, RPLP1P11, PAICSP1, RP11-10G12.2, CPN1, POLR3DP1, ZNF2, H1-7, TBX19, HNRNPA1P44,
UBE2D3P1, MYL6P3, BTF3P9, GNMT, RP1-130H16.18, RP11-555H23.1, AC007016.3, RP11-62J1.3, RPS24P13, RP11-412B14.2, SLC23A1, EEF1GP8, DIS3L2, RPS7P12, HNRNPA1P51, RP11-63K6.1, RPL7P60, RP13-39P12.2, RPL35P9, RPL7P42, LINC03124, CHTF8P1, GPR21, ADCK1, ZNF781,
RP1-7G5.5, NPM1P4, GABRR1, YES1P1, RP11-810O3.2, GPR146, ASB14, KRT8P24, MRM1, RP5-875O13.6, AP5S1, PSG6, RTN4RL1, RNF113B, RPL23AP49, ZKSCAN4, TAT, CSGALNACT1, ZNF212, RPL5P4, RP11-191A15.1, RPL27AP, HNRNPA1P9, ARPC3P5, RP11-378G13.2,
RPL23AP55, CATSPERH, TPM3P4, MESP2, FAM197Y7, GABRB1, ZNF764, RP11-228M15.1, HSPA8P15, CTD-2651B20.4, RPL21P18, RP11-112N19.2, RP11-430L17.1, ZBTB39, DUTP6, KRABD2, RPS10P28, RP11-690G19.4, TRIAP1, STK11IP, RP11-568J23.1, AC005517.3, TYW2, HMGB1P10, HRC,
PYCR3, AC027612.3, NUTM2B, SLC5A9, GNB1L, AC005534.6, RMND5B, DGKA, MTCO1P18, AP001052.1, EFNA4, HSPD1P6, AC004158.1, GP5, TBX1, DUX4L31, GSTA9P, RP1-308E4.1, ATPAF2, ZNF174, SUPT7L, SULT1A2, CFL1P4, TXNRD2, TMEM14EP,
NME6, FBXO42, PIH1D1, CHCHD2P6, WDR18, TCAF1P1, RP11-57C19.2, IGBP1, PHB1P11, NDST4, RP1-96H9.5, SPDYE8, RPL3P3, PRMT7, AKR1B10, SMURF2P1, EIF4A1P11, ARL4D, PARP3, UQCC4, RP11-490G8.1, RPL23AP25, SKIC2, MLST8, RPL36AP39,
ASCC2, TAF1A, B9D2, THTPA, GFOD2, TEDDM1, ATP5MC2P4, PRPF4, BIN2P1, RPS14P8, RPL13AP25, AC090945.1, ARMCX6, CAMK2G, ZC3HC1, RSPO1, FAM32A, RPL23AP46, ATP5IF1, ANTKMT, NUDT17, PIGQ, MPPE1, BOLL, CCDC22,
NUTM2D, RP11-327P2.7, ACY1, ALG8, RP11-85G20.1, ERI3, RPS6P25, RPL23AP97, NTMT1, PABPC1P1, RP11-597G23.1, SCGB3A1, INCA1, CTA-276O3.4, AKR1E2, RP11-295P9.2, GALT, ARSA, SUSD3, INTS5, AL356585.1, AL356585.2, DUX4L45, ACOT8, ELP6,
MRPL45, ACTG1P24, WDR77, GPAA1, ZSWIM3, MRPL15, NRDE2, SAAL1, PDRG1, RPL5P6, CRIP3, ANKS3, BFAR, TIMM29, RP11-472I20.5, DPAGT1, RP11-104G3.7, PRR3, ENTPD6, ZNF85, RP11-475E11.9, OGFOD2, RPL7P8, RPL7P20, VPS28,
RIOK2, RP11-823P9.3, GOT2P2, SPAG7, COQ3, ASLP1, COG1, ARFGAP2, SNX20, RP11-531F16.3, NUBP2, CTC-287O8.1, TMEM39B, METTL13, MTCO1P22, RPL23AP1, FBXO4, PSMG3, RD3, ANKRD53, RP11-137J7.3, ABCA7, TMEM80, CACNA2D3, AC000095.12
